GO term: lipid phosphatase activity
Species: Bos taurus
Database: Gene Ontology annotations
Description: Catalysis of the reaction: a phospholipid + H2O = a lipid + phosphate.
Identifier: GO:0042577
Parent terms: is a phosphatase activity
Child terms with annotated genes: phosphatidate phosphatase activity (14); sphingosine-1-phosphate phosphatase activity (7); ceramide-1-phosphate phosphatase activity (3)
Aspect: molecular function
Evidence codes: IEA electronic annotation

Genes annotated directly (3):
- PLPP1 (phospholipid phosphatase 1): enables, IEA
- PLPP3 (phospholipid phosphatase 3): enables, IEA
- PLPP6 (phospholipid phosphatase 6): enables, IEA

Further genes annotated to more specific terms (14):
SGPP2 LPIN3 LOC101905992 PLPPR5 PLPP7 PLPPR1 PLPP5 LPIN2 PLPPR2 SGPP1 PLPP2 PLPP4 LPIN1 PLPPR4
